Organism: Schizosaccharomyces pombe
Source: PomBase single-locus phenotype annotations

Genes whose perturbation gives this phenotype (1):
- cpc2 (40S ribosomal protein RACK1): cpc2delta (deletion, cell growth assay) PMID:39379376

Phenotype: abolished ribosome to mitochondrion tethering
A phenotype in which a ribosome tethering to the ribosome function is abolished.
Identifier: FYPO:0008334
Parent terms: is a abnormal molecular function
